Organism: Homo sapiens
Source: Enrichr library SubCell BarCode
Set type: proteins located in a subcellular compartment
Resource: http://www.subcellbarcode.org/

Genes (290):
OXCT1, SUGCT, TXN2, CDK5RAP1, BCKDHB, PITRM1, PLEKHA5, PDP2, GULP1, CPT2, HPDL, MTIF2, HSD17B10, ALDH1B1, PDK2, PDK1, CBR4, NIPSNAP3A, ACADM, NARS2, GRPEL2, PARS2, AARS2, ETFA, PPIF,
FECH, COQ8A, HMGCL, SLIRP, NDUFAF5, AK4, PALM3, HK1, ACAD10, GRPEL1, RTN4IP1, ATP5IF1, POLG2, NOS1AP, MCCC2, GLS, PCK2, THEM4, GFM1, OXNAD1, FASTKD1, SDR39U1, ISOC2, RARS2, C1QBP,
PC, ACAA2, ALDH4A1, GCAT, YARS2, GPT2, NT5DC2, MTO1, PDPR, GCDH, GLRX5, GLUD1, FAHD2B, NUDT19, ACADSB, AGMAT, OXSM, PTGES2, KANK1, MTRF1L, CCDC182, BOLA3, ECI1, GOT2, TUFM,
DGUOK, HSPA9, NDUFA2, MSRB2, TRAP1, GCSH, SUCLG2, ACADS, HSPE1, IDH3B, PYCR1, CRAT, ACSS1, TACO1, SPATA20, AUH, FAM185A, TRMU, SDHAF4, AASS, NFS1, HSD17B8, METAP1D, PPM1K, GATB,
MTRES1, MTRF1, ECH1, ISCU, MDH2, HDHD3, PNPT1, HSPD1, TCAIM, NME6, CLPP, PPTC7, MCEE, DMGDH, C1orf226, ME2, GUF1, SCRIB, TMLHE, DHTKD1, VWA8, UQCC4, SIRT3, PDK3, LONP1,
FAHD1, NUBPL, IARS2, HSDL2, MMAA, MTG1, EPN3, LRPPRC, ECHS1, NT5DC3, ABAT, ACOT9, MTHFD2, HARS2, TST, CARS2, PDSS1, ALAS1, IDH3G, MTHFD1L, CMC1, SARS2, FDX2, MIPEP, COQ9,
HINT2, GLS2, MLYCD, GTPBP3, GLDC, DECR1, ACSM3, NIPSNAP2, BCAT2, ERBIN, FMC1, MTERF2, ACO2, ACSF2, NIPSNAP1, ABHD10, PKP4, FXN, NUDT8, MCCC1, MMAB, DGLUCY, ABHD18, NSUN3, MTHFD2L,
MRM2, LARS2, ALDH18A1, GTPBP6, PYCR2, PRDX3, ALDH1L2, ETHE1, SUCLG1, TARS2, MTERF4, TFB2M, XPNPEP3, CA5B, MMUT, TXNRD2, PDP1, CLPX, SHMT2, MTIF3, IVD, FASTKD2, C8orf82, PTGR3, HIP1,
BCKDK, DARS2, TK2, NADK2, MRRF, LYRM4, GFM2, MGME1, HSCB, FDXR, METTL15, CLPB, LYRM1, ETFB, MARS2, L2HGDH, RSAD1, HADH, TRMT10C, EARS2, ATPAF2, ATPAF1, OXLD1, NDUFAB1, SIRT4,
FASTKD5, HDHD5, OAT, HIBCH, SDHAF3, EPB41, ACSF3, ACOT2, TRMT2B, GLYATL1, PCCA, NDUFAF7, ALKBH7, LIAS, AFG1L, ACAD8, POLDIP2, MALSU1, ACADVL, AK3, ACOT1, ARG2, POLG, CAVIN2, ALDH5A1,
MTFMT, FASTKD4, SUPV3L1, THNSL1, PMPCA, GATM, SPRYD4, ACAT1, IDH2, ME3, PCCB, KIF14, ALDH6A1, TRMT61B, CSKMT, PDSS2, HIBADH, NUDT6, ETFRF1, QRSL1, IDH3A, ABHD11, BPHL, PPA2, MECR,
CS, OSGEPL1, MACROD1, PMPCB, ALDH2, ECHDC2, LYRM7, SUCLA2, NFU1, TSFM, D2HGDH, ECHDC3, ACOT13, MTG2, IBA57

Gene list: HCC827 Mitochondria M1 30609389
